epithelial structure maintenance
Rattus norvegicus, Gene Ontology annotations

A tissue homeostatic process required for the maintenance of epithelial structure.

Identifier: GO:0010669
Parent terms: is a tissue homeostasis
Child terms with annotated genes: maintenance of gastrointestinal epithelium (21)
Aspect: biological process
Evidence codes: IBA biological aspect of ancestor; IEA electronic annotation; ISO sequence orthology; ISS sequence or structural similarity

Genes annotated directly (10):
- Cracd (capping protein inhibiting regulator of actin dynamics): involved in, ISO
- Cxadr (CXADR cell adhesion molecule): involved in, ISS; ISO
- Dlg1 (discs large MAGUK scaffold protein 1): involved in, ISS; ISO
- Ildr1 (immunoglobulin-like domain containing receptor 1): involved in, IEA; ISO
- Ldb1 (LIM domain binding 1): acts upstream of or within, ISO | involved in, IEA
- Lsr (lipolysis stimulated lipoprotein receptor): involved in, ISS; IEA; ISO
- Mir204 (microRNA 204): acts upstream of, ISO
- Piwil4 (piwi-like RNA-mediated gene silencing 4): involved in, ISS; ISO
- Pkp3 (plakophilin 3): involved in, ISO
- Scrib (scribble planar cell polarity protein): involved in, ISO

Genes annotated directly: acts upstream of or within, ISO (4):
Srf, Mks1, Crocc, Ldb2

Genes annotated directly: involved in, IBA (5):
Frem1, Frem3, Frem2, Prrc1, Fras1

Further genes annotated to more specific terms (20):
Hspb1, Htr4, Il10ra, Il17a, Inava, Muc13, Muc2, Muc4, Nod2, Pbld1, Rbp4, Sox9, Strap, Tff1, Tff2, Tff3, Tlr4, Tlr9, Vsig1, Zfp830
